Organism: Homo sapiens
Source: miEAA, miRPathDB GO Biological process mature

microRNAs (78):
hsa-let-7b-5p, hsa-miR-1-3p, hsa-miR-1-5p, hsa-miR-101-3p, hsa-miR-106a-5p, hsa-miR-125a-5p, hsa-miR-126-3p, hsa-miR-127-3p, hsa-miR-128-3p, hsa-miR-1296-5p, hsa-miR-130a-3p, hsa-miR-133b, hsa-miR-135a-5p, hsa-miR-141-3p, hsa-miR-143-3p, hsa-miR-146a-5p, hsa-miR-148a-3p, hsa-miR-149-5p, hsa-miR-152-3p, hsa-miR-155-5p, hsa-miR-17-5p, hsa-miR-181a-5p, hsa-miR-181b-5p, hsa-miR-186-5p, hsa-miR-18a-5p,
hsa-miR-193b-3p, hsa-miR-196b-5p, hsa-miR-199a-3p, hsa-miR-199a-5p, hsa-miR-200a-3p, hsa-miR-200b-3p, hsa-miR-200c-3p, hsa-miR-203a-3p, hsa-miR-205-5p, hsa-miR-206, hsa-miR-20a-5p, hsa-miR-21-5p, hsa-miR-218-5p, hsa-miR-221-3p, hsa-miR-223-3p, hsa-miR-25-3p, hsa-miR-26a-5p, hsa-miR-27a-3p, hsa-miR-29a-3p, hsa-miR-29b-3p, hsa-miR-30a-3p, hsa-miR-30a-5p, hsa-miR-30c-5p, hsa-miR-30e-3p, hsa-miR-31-5p,
hsa-miR-323a-3p, hsa-miR-331-3p, hsa-miR-34a-3p, hsa-miR-34a-5p, hsa-miR-34c-5p, hsa-miR-361-5p, hsa-miR-376c-3p, hsa-miR-429, hsa-miR-451a, hsa-miR-452-5p, hsa-miR-487a-3p, hsa-miR-493-3p, hsa-miR-548ac, hsa-miR-548bb-3p, hsa-miR-548d-3p, hsa-miR-548h-3p, hsa-miR-548m, hsa-miR-548z, hsa-miR-5587-3p, hsa-miR-615-3p, hsa-miR-625-3p, hsa-miR-664a-3p, hsa-miR-744-5p, hsa-miR-9-3p, hsa-miR-9-5p,
hsa-miR-92a-3p, hsa-miR-93-5p, hsa-miR-99b-3p

microRNA set: positive regulation of organelle organization
